primary autosomal recessive microcephaly 11
Xenopus tropicalis, Alliance of Genome Resources disease annotations

A primary autosomal recessive microcephaly that has material basis in homozygous or compound heterozygous mutation in the PHC1 gene on chromosome 12p13.

Identifier: DOID:0070287
Synonyms: MCPH11; PHC1-RELATED CONDITION
Parent terms: is a autosomal recessive primary microcephaly
Evidence codes: IEA electronic annotation

Associated genes (1):
- phc1 (polyhomeotic homolog 1): implicated via orthology, IEA based on PHC1 (Hsa)
